Organism: Homo sapiens
Source: DisGeNET, all sources
Class: Pathologic Function

Score 0.3 or more (8):
- ADORA1 (adenosine A1 receptor)
- CASP3 (caspase 3)
- EDN1 (endothelin 1)
- EDNRB (endothelin receptor type B)
- NOS2 (nitric oxide synthase 2)
- PPARG (peroxisome proliferator activated receptor gamma)
- NTN1 (netrin 1)
- UNC5B (unc-5 netrin receptor B)

Disease: Subarachnoid Hemorrhage, Intracranial
UMLS: C0795688
